Organism: Homo sapiens
Source: Rat Genome Database disease ontology annotations
Evidence codes: IAGP association of genotype and phenotype

Genes annotated directly (1):
- PPP2R1A (protein phosphatase 2 scaffold subunit Aalpha): IAGP from ClinVar; IAGP from OMIM; IAGP from ClinVar PMID:17576681; 4 more

Disease: autosomal dominant intellectual developmental disorder 36
An autosomal dominant intellectual developmental disorder that has material basis in an autosomal dominant mutation of the PPP2R1A gene on chromosome 19q13.41.
Identifier: DOID:0070066
Synonyms: autosomal dominant mental retardation 36; autosomal dominant non-syndromic intellectual disability 36; HJS2; Houge-Janssens syndrome 2; MICROCEPHALY-CORPUS CALLOSUM HYPOPLASIA-INTELLECTUAL DISABILITY-FACIAL DYSMORPHISM SYNDROME; MRD36
Parent terms: is a autosomal dominant intellectual developmental disorder; is a Houge-Janssens Syndrome
